rno-miR-290
Rattus norvegicus, miRecords validated targets

Validated targets (18):
- Septin3: PMID 18258830
- Adora1 (adenosine A1 receptor): PMID 18258830
- Akap6 (A-kinase anchoring protein 6): PMID 18258830
- Arc (activity-regulated cytoskeleton-associated protein): PMID 18258830
- Capn8 (calpain 8): PMID 18258830
- Cntn4 (contactin 4): PMID 18258830
- Fgf16 (fibroblast growth factor 16): PMID 18258830
- Golph3 (golgi phosphoprotein 3): PMID 18258830
- Klf15 (KLF transcription factor 15): PMID 18258830
- Mapk1 (mitogen activated protein kinase 1): PMID 18258830
- Mgst1 (microsomal glutathione S-transferase 1): PMID 18258830
- Mmp9 (matrix metallopeptidase 9): PMID 18258830
- Nr4a1 (nuclear receptor subfamily 4, group A, member 1): PMID 18258830
- Ssr3 (signal sequence receptor subunit 3): PMID 18258830
- Stx1a (syntaxin 1A): PMID 18258830
- Syne1 (spectrin repeat containing nuclear envelope protein 1): PMID 18258830
- Tagln (transgelin): PMID 18258830
- Vsnl1 (visinin-like 1): PMID 18258830
